Organism: Homo sapiens
Source: ChEA3 tissue library, endocrine glands
Content: genes co-expressed with the factor in samples of this tissue

Co-expressed genes (300):
LIN28AP1, ANKRD35, AOX3P, ANGPTL3, RNASE7, OR52E7P, SI, ORM1, CBLN2, TPM3P1, KRT18P63, RP11-333E13.2, RP11-110J1.2, CLC, VCY, VCY1B, SETP10, RP11-90E9.1, HNRNPA1P35, C12orf42, CT45A5, RAB9BP1, AC012513.4, CSPG4P4Y, CERS3,
CSPG4P3Y, RBM14-RBM4, RP11-261C10.8, OR51B6, OR2AT4, OR2Z1, AP000949.1, RP11-1360M22.2, RP11-1081L13.5, RP11-321E2.2, MMP26, RP11-432M8.5, OOSP2, KRTAP12-1, KRT18P62, PRAMEF34P, AC012354.8, RP11-551G24.3, GARIN3P1, KRT18P18, RP11-207F8.1, RP11-809H16.3, NOS2P1, RPS3AP44, RP11-1110J8.1,
SLC9B1P1, MTATP6P15, RP11-578F21.4, RP11-113D6.3, KNOP1P2, SLC9B1P2, SUN5, RP11-776K3.1, SLC6A6P1, NF1P12, RP11-588D3.1, KRT36, RP11-626K17.5, OCM2, PTPN2P1, LILRP2, STSP1, RP11-109E12.4, RP4-682C21.2, CDY6P, PMS2CL, NANOS2, RP11-639F1.2, AC090960.1, H1-7,
MBD3L2, RP11-616K22.1, AC008850.3, MTCO3P15, CICP24, BDP1P, MAGEB6, PRG2, GS1-124K5.9, CICP17, AC006335.2, RP3-389A20.5, ZNF705B, LRRC40, Z95704.3, TAS1R2, RP11-529A4.9, RP11-358N4.5, GS1-388B5.3, THAP12P6, RP11-449D8.3, LYPD2, RFESDP1, BTBD10P2, RNASEH2CP1,
RP11-107G24.3, BNIP3P39, CTC-479C5.6, FOXD4L4, RFESD, RP13-638C3.6, AC005077.8, NANOGP5, DEFB122, AGGF1P10, CNOT4, NCAPGP1, ELL2P2, H2AC12, FAM187B, RP11-432B6.3, CDC42P1, RP11-332L8.1, RP5-837I24.5, RP11-720N19.1, GUCA1B, VN1R110P, RP11-259G18.1, SUPT20HL1, LONRF2P2,
RP11-382B18.3, PKD2L1, SOX2, AGGF1P1, RPL23AP21, CTD-2006C1.10, BPIFA4P, HNRNPCL3, SETP3, AC003002.4, RP11-54F2.1, CYCSP26, OR2K2, OR10AE3P, AK2P2, RP11-433C9.3, RP11-554D15.2, FCF1P1, GTF2F2P2, PARP4P1, HNRNPCL4, SNRPGP15, AP000889.1, AC026954.6, PSMD10P1,
CRCT1, NMUR2, RP11-157L3.9, RP11-101E19.8, RP11-44N12.4, AC067940.1, LRRC53, TGM7, ZNF324B, GOLGA6L6, MTCO1P52, ASS1P7, TLK1P1, FTLP13, FAM74A3, CYCSP34, XXYAC-YM21GA2.1, PITX2, H2AC10P, SLC9B1P4, AC009945.4, AL022578.1, ADAM20P2, ZNRF2P3, CH17-124M20.1,
MYADML2, GNAT2, PPDPFL, AC011295.1, RP1-85D24.2, BCRP8, RP11-375N15.1, PXT1, NPM1P8, SOX21, RP11-676F20.2, C19orf18, RP11-75A9.1, LIM2, KRTAP5-5, DEFA4, SAXO1, TRAV10, RPL7P61, CLCA1, TMPRSS11E, H3C1, SGCG, PMS2P7, DIPK1C,
RP3-405J10.5, RP11-3K24.3, TMPRSS5, RP11-343C2.10, ANKRD34C, NIP7P3, SLC6A10P, CCT6B, RP11-492I2.1, KLF1, ZNF603P, RP11-475E11.9, KCNK4, ANXA2R, APOA5, RPL18AP14, CTD-2006C1.13, CCR10, RP11-1180F24.1, FDPSP6, ZNF625, ZNF8-ERVK3-1, MOSPD2, SLC25A31, FXYD3,
ROPN1, KLHL38, CALM1P1, HSD11B1, RP11-344N10.4, RP4-535B20.2, RP11-311D14.1, MTATP6P3, RP4-791K14.2, RP11-558F24.2, H4C16, RP11-74C1.2, ZC3H11B, AC000078.5, RP4-614C10.1, PPP1R26P4, TBC1D23, UNC93B6, RP11-336N8.3, ASCL3, CDH15, RP11-797J4.1, RP3-477O4.5, TRBV10-3, RP11-573M3.3,
BPIFA3, RPL21P5, RP11-267D19.2, CTD-2262B20.1, ZNF443, JMJD6, HRCT1, MAB21L1, RP11-1134I14.2, AC005477.1, RP11-383G6.4, KRT8P15, H3C6, IRGC, CLP1, APOA4, HOXC9, CHRM3, U91328.2, EGFL6, CYCSP51, H3C10, ADRB2, UCP3, ABCF2P1,
TREHP1, RP11-2H8.4, RPTN, H4C8, LRRC17, FOXA1, CTD-2224J9.8, PPP3R2, SMR3B, KRT33B, AC003002.6, RPL12P2, SOX3, BNIP3P26, PLET1, PCDHB3, FBXO39, ZNF385B, PON3, EIF4E, CYP2AB1P, FRAT2, ZNF658B, SERPIND1, RNF39

Transcription factor: FOXB1 (forkhead box B1)
